Organism: Homo sapiens
Source: Harmonizome dataset GO Biological Process Annotations 2015
Set type: biological process

Genes (9):
ADORA2B, CCL5, FOXP3, IDO1, IL10, IL4, LTA, TNF, TNFAIP3

Set: regulation of chronic inflammatory response
Any process that modulates the frequency, rate, or extent of a chronic inflammatory response. (Gene Ontology, GO_0002676)
Link: http://amigo.geneontology.org/amigo/term/GO:0002676
